Gene set: H1R(WBbt:0004765)
Species: Caenorhabditis elegans
Database: WormEnrichr library Anatomic Associations WormBase 2018
Set type: genes associated with an anatomical structure

Genes (10):
- peb-1 (FLYWCH-type zinc finger-containing protein peb-1)
- nhr-168 (Nuclear Hormone Receptor family)
- lin-22 (Helix-loop-helix protein lin-22)
- egl-18 (Putative transcription factor egl-18)
- lon-3 (Cuticle collagen lon-3)
- unc-130 (Forkhead box protein unc-130)
- cye-1 (G1/S-specific cyclin-E)
- cdh-3 (Cadherin-3)
- rnt-1 (Runt-related transcription factor rnt-1)
- ceh-16 (Homeobox protein engrailed-like ceh-16)
